Organism: Homo sapiens
Source: ChEA3 tissue library, all tissues
Content: genes co-expressed with the factor in samples of this tissue

Co-expressed genes (300):
NOPCHAP1, ZNF562, INTS6, ERVW-1, TIGD1, CCDC144A, B4GALNT2, CCDC125, RP11-1148O4.1, RP11-747H7.1, CICP19, GCNT2P1, ASS1P5, CDC42EP3P1, MMP20, INTU, OFD1P17, CFAP69, MAN1A2P1, RP11-420J11.1, FRK, FAM228B, FAM241A, SSX6P, MARK2P8,
TUBB8P1, RP4-738P11.4, RP4-635A23.3, RBM17P2, PPP1R8P1, TMCC3, RP11-1114A5.6, VWC2, SLC26A5, RP13-122B23.9, DUXAP1, AWAT1, AC073135.8, CICP6, CNGA1, EFCAB3, GABRA6, CKBP1, FBXO15, SGCD, OPN5, RP11-298A10.1, RPAP2, RPL7L1P3, HTN1,
NEK2P4, COX4I1P1, ACER2, RP11-487I5.4, CEP78, RP11-641C17.4, CCDC122, TPH2, CLN5, ZC3H11D, AC005758.1, ZNF670-ZNF695, FBXO47, HNRNPA1P36, KIAA1328, CCDC169, MSH4, AP002962.1, TEX9, AKR1B15, MIPOL1, ZNF471, AL023806.1, ATP5F1AP10, CTD-2012B7.1,
NXNL2, ITPRID1, APOL4, KCNV1, ATG12, CDC27P1, MTRFR, SPATA6L, RP5-1065J22.4, DYNAP, STX8P1, XRCC2, ACOT11, CYB5R4, ADAM32, CTD-3233P19.8, NFX1, RP11-479F13.1, AC008072.1, ZNF969P, OLA1P3, BZW2, SPTLC3, WTIP, CYB5R5,
ZNF37A, KYNU, RP1-102G20.4, ASB3, RP11-351O1.4, TCAF2, RP11-206P5.2, HELB, RP11-455G16.1, ALG11, RP11-578F21.6, LGI1, RP11-478H16.1, AC007679.4, RPL5P33, SHISA9, RP11-4M23.4, RPS4XP21, SRD5A1, LDHAL6A, RPS15AP36, INO80C, SPHK2, IL5RA, PGBD2,
ERVV-1, ASPA, PIWIL2, TMEM212, DDHD1, RP11-570L14.1, SDHDP6, ORC2, CDC27, ARHGAP28, RP11-1017G21.3, ENPP7P14, CTD-2353N24.1, IGFL4, MYORG, ZNF546, ADAMTSL3, B3GNT5, VAX1, R3HDM2P2, ZSCAN30, FSIP2, FGF13, SZT2, POTEC,
TMEM192, UTS2B, PKN2, LHFPL5, AEN, NEDD4, EPPIN, OVOL3, RP11-10O17.1, MORC4, ADCY10P1, MAP4K2, TTC34, RP5-1063M23.3, CECR7, ASTN2, RP11-110I1.5, MRRF, GSTO2, TFAMP1, WDPCP, ZSCAN22, ATP10B, GOLGA2P5, FCRL5,
TRAPPC3L, CAPS2, MTCYBP21, FAM47E, TMEM182, ZNF519, BMS1P1, SCART1, LINC02898, TNN, CCDC30, CYSLTR1, RP11-568K15.1, TMEM45A, SULT1B1, MYH16, RP11-345I18.4, SHC4, ALPK1, SLCO5A1, PCDHA4, CTD-2311M21.2, BLOC1S6, TOGARAM2, WHAMMP3,
ANKLE1, MCF2L2, TMC2, ADAMTS20, HSD17B2, RP1L1, RP1-274L7.4, ATXN3, ACADL, RASEF, PRDM7, DNAJC10, LDHAL6CP, ZNF280C, CFAP263, STK33, SULT1C5P, ROCK1P1, ATP9B, CMSS1, TMPRSS7, SLC22A25, NIM1K, KIAA2012, EML6,
TTC7B, ZNF621, RPS20P4, CREBRF, CDKL1, AC105402.2, TDRD5, C22orf42, CTD-2372A4.1, ZNF280D, REXO1L1P, GDPD3, MARVELD3, SLFN12L, RP11-346J10.2, RP11-153M7.3, AP005901.1, SMAD2, FRRS1L, ODF2L, LINC00680, DNM1P51, RP11-308D16.2, ZPBP2, KLRD1,
NPAP1, RDH16, MGAT4D, SFT2D2, RP11-536C10.3, AP000350.6, ALG10B, SLC9A7P1, PLET1, CYP4F22, MYLK3, HLA-L, AC008264.4, KCNE4, CFLAR, ASB4, TTC39B, ABCA9, ZNF445, OPRM1, ZNF37BP, CTD-2649C14.1, C4BPB, PCSK5, DPY19L2P2,
NANOGNB, XAF1, FAM120C, RP11-453N18.1, TVP23BP1, IQCF3, LTO1, HNRNPA1P54, HLA-DQA1, CCDC144BP, REL, RPS2P45, CTD-2554C21.2, GPR22, RAB21, AP003068.18, RGPD5, SMPD4P1, SYNRG, TEX35, GALR1, HTRA4, ZNRF2, ZBTB8OSP2, RP11-124L9.2

Transcription factor: ZNF780A (zinc finger protein 780A)
